respiratory system disease
Rattus norvegicus, Rat Genome Database disease ontology annotations

A disease of anatomical entity that located in the respiratory system which extends from the nasal sinuses to the diaphragm.

Identifier: DOID:1579
Synonyms: respiratory disease; respiratory system diseases
Parent terms: is a thoracic disease
Child terms with annotated genes: lower respiratory tract disease (7586); respiratory allergy (735); autosomal recessive cutis laxa type IC (1); asphyxia neonatorum (21); tracheal disease (73); influenza (133); actinomycosis (1); Ciliary Motility Disorders (97); Respiratory Tract Fistula (48); Respiratory Tract Granuloma (12); Respiratory Tract Neoplasms (6814); Respiration Disorders (622); Respiratory System Abnormalities (63); Respiratory Tract Infections (628); upper respiratory tract disease (598)
Further genes annotated only to more specific terms: 7778
Evidence codes: ISO sequence orthology

Genes annotated directly (9):
- Fcgr2a (Fc gamma receptor 2A): susceptibility, ISO PMID:16550341
- Ace (angiotensin I converting enzyme): ISO from CTD PMID:14657821
- Ephx1 (epoxide hydrolase 1): ISO PMID:14593914
- Alb (albumin): ISO from CTD PMID:8431628
- Gstp1 (glutathione S-transferase pi 1): susceptibility, ISO PMID:19403501
- Dapk1 (death associated protein kinase 1): ISO from CTD PMID:23872714
- Pepd (peptidase D): ISO from CTD PMID:16470701
- Ifng (interferon gamma): ISO from CTD PMID:21937650
- Tnf (tumor necrosis factor): ISO from CTD PMID:22414385
